Ctf18 RFC-like complex (GO:0031390)
Homo sapiens, miEAA, GO Annotations indirect mature

microRNAs (131):
hsa-miR-4999-3p, hsa-miR-4295, hsa-miR-6500-3p, hsa-miR-6506-5p, hsa-miR-6130, hsa-miR-4695-5p, hsa-miR-339-5p, hsa-miR-6747-3p, hsa-let-7d-5p, hsa-miR-7162-3p, hsa-let-7i-5p, hsa-miR-3922-3p, hsa-miR-3152-5p, hsa-miR-130b-3p, hsa-miR-6791-3p, hsa-miR-301a-3p, hsa-miR-6894-5p, hsa-miR-215-5p, hsa-miR-183-5p, hsa-miR-432-3p, hsa-miR-6086, hsa-miR-106a-3p, hsa-miR-6807-5p, hsa-miR-767-5p, hsa-miR-4323,
hsa-miR-4439, hsa-miR-377-5p, hsa-miR-130a-3p, hsa-miR-6857-3p, hsa-miR-619-5p, hsa-miR-6133, hsa-miR-1233-3p, hsa-miR-149-5p, hsa-miR-98-5p, hsa-let-7g-5p, hsa-miR-3190-5p, hsa-miR-6836-3p, hsa-miR-660-3p, hsa-let-7b-5p, hsa-miR-6765-5p, hsa-miR-593-5p, hsa-miR-4722-3p, hsa-miR-1255b-5p, hsa-let-7f-5p, hsa-miR-484, hsa-miR-193b-3p, hsa-miR-3188, hsa-miR-4514, hsa-miR-3184-5p, hsa-miR-624-5p,
hsa-miR-3151-3p, hsa-miR-6856-3p, hsa-miR-5197-5p, hsa-miR-301b-3p, hsa-miR-423-5p, hsa-miR-4709-3p, hsa-miR-5571-5p, hsa-miR-7160-5p, hsa-miR-4433a-3p, hsa-miR-1255a, hsa-miR-6744-5p, hsa-miR-4673, hsa-miR-3975, hsa-miR-6129, hsa-miR-3136-5p, hsa-miR-454-3p, hsa-miR-4478, hsa-miR-498-5p, hsa-miR-4279, hsa-miR-1200, hsa-miR-23a-5p, hsa-miR-2467-5p, hsa-miR-665, hsa-miR-296-3p, hsa-miR-122-5p,
hsa-miR-378a-5p, hsa-miR-4500, hsa-miR-3652, hsa-miR-4779, hsa-let-7e-5p, hsa-miR-3176, hsa-miR-4430, hsa-miR-124-3p, hsa-miR-4645-5p, hsa-miR-1225-3p, hsa-miR-1-3p, hsa-miR-6729-3p, hsa-miR-4324, hsa-miR-3118, hsa-let-7c-5p, hsa-miR-510-5p, hsa-miR-192-5p, hsa-miR-188-3p, hsa-miR-23b-5p, hsa-miR-3163, hsa-miR-504-3p, hsa-miR-1304-5p, hsa-miR-571, hsa-let-7a-5p, hsa-miR-6884-5p,
hsa-miR-6727-3p, hsa-miR-512-5p, hsa-miR-3126-3p, hsa-miR-4266, hsa-miR-4458, hsa-miR-202-3p, hsa-miR-3135b, hsa-miR-17-5p, hsa-miR-4692, hsa-miR-93-5p, hsa-miR-6127, hsa-miR-6869-5p, hsa-miR-6829-3p, hsa-miR-1911-5p, hsa-miR-26b-5p, hsa-miR-134-5p, hsa-miR-3664-3p, hsa-miR-1976, hsa-miR-20a-5p, hsa-miR-6873-5p, hsa-miR-4513, hsa-miR-3666, hsa-miR-6855-3p, hsa-miR-485-5p, hsa-miR-4510,
hsa-miR-196a-5p, hsa-miR-3614-5p, hsa-miR-106a-5p, hsa-miR-544b, hsa-miR-4768-3p, hsa-miR-3929
